Organism: Homo sapiens
Source: miEAA, miRPathDB GO Biological process mature

microRNAs (3):
- hsa-miR-3940-5p
- hsa-miR-491-5p
- hsa-miR-4507

microRNA set: regulation of receptor internalization
